Organism: Homo sapiens
Source: Enrichr library ChEA 2022
Set type: target genes near binding peaks of a transcription factor in ChIP experiments
Resource: https://maayanlab.cloud/chea3/

Genes (1619):
AADAT, ABCA1, ABCA10, ABCB11, ABCB9, ABCC1, ABCC12, ABCC3, ABCC5, ABCD3, ABCD4, ABCG1, ABHD11, ABHD2, ABL2, ACACA, ACADL, ACADM, ACADSB, ACBD6, ACER2, ACMSD, ACP6, ACSBG1, ACSL3,
ACSL5, ACSM1, ACSS1, ACTG2, ACTN1, ACVR2A, ADAD2, ADAM12, ADAM29, ADAM32, ADAM7, ADAM9, ADAMDEC1, ADAMTS16, ADAMTS18, ADAMTS8, ADAMTSL3, ADAMTSL4, ADCY7, ADD3, ADH1C, ADI1, ADM, ADORA3, ADRB1,
ADRB2, AFTPH, AGGF1, AGPAT3, AGR2, AGTR1, AGTRAP, AHCTF1, AHCYL1, AHNAK, AIDA, AIMP2, AK5, AKAP1, AKAP11, AKAP12, AKAP5, AKAP6, AKAP7, AKR1D1, ALDH1A2, ALDH1A3, ALDH3A2, ALDOB, ALKBH1,
ALKBH8, ALOX15B, AMACR, AMELX, AMN1, AMOTL1, AMOTL2, AMPD2, ANGPT4, ANGPTL3, ANGPTL7, ANK2, ANK3, ANKFN1, ANKH, ANKIB1, ANKMY2, ANKRA2, ANKRD1, ANKRD11, ANKRD17, ANKRD29, ANP32A, ANP32E, ANPEP,
AP1AR, AP2B1, AP2M1, APCDD1, APOA4, APOD, APOO, APP, APPL2, AQP3, ARF1, ARHGAP15, ARHGAP26, ARHGAP32, ARHGAP40, ARHGAP6, ARHGEF3, ARHGEF37, ARL1, ARL13B, ARL6IP6, ARMC8, ASAH1, ASB13, ASB5,
ASB9, ASCC3, ASF1A, ASIP, ASPH, ASRGL1, ATAD2, ATAD2B, ATF6, ATP11B, ATP13A3, ATP1A2, ATP1A4, ATP1B1, ATP2B1, ATP6V0D1, ATP6V0D2, ATP6V0E1, ATP6V1G1, ATP8B2, ATPAF1, ATXN1, ATXN10, ATXN2L, ATXN7L1,
AUTS2, AWAT1, B3GALNT1, B3GALT1, B3GNT6, B4GALT1, B4GALT5, BACH1, BAHCC1, BAIAP2, BANF2, BARD1, BARX2, BATF, BBS1, BCAP29, BCL10, BCL11A, BCL2, BCL2L1, BCL2L13, BDH2, BEND3, BEND7, BFAR,
BHLHA15, BHLHE40, BHLHE41, BIRC2, BIRC3, BIRC5, BLNK, BLVRB, BOK, BRAF, BRD2, BRD3, BRF2, BSDC1, BSN, BTC, BTD, BTF3, BUB3, BZW1, C1QL3, C1QTNF6, CA12, CA13, CA5A,
CACHD1, CACNA1D, CACNA2D4, CACNG1, CACNG4, CADM2, CALCOCO2, CALML3, CALML5, CAMK1, CAMK2B, CAMKK2, CANT1, CAP2, CAPG, CAPN14, CAPN5, CAPZA1, CARTPT, CASP2, CBX4, CBY3, CCAR1, CCDC136, CCDC141,
CCDC17, CCDC85C, CCDC90B, CCDC91, CCM2, CCNL1, CCNO, CCR7, CD109, CD164, CD1D, CD2AP, CD33, CD44, CD55, CDC23, CDC42BPB, CDC42EP3, CDC50B, CDH26, CDK14, CDKN1A, CDRT4, CDX2, CEACAM16,
CEBPD, CENPA, CENPN, CEP120, CEP350, CES2, CFTR, CHAC1, CHADL, CHCHD4, CHCHD5, CHD5, CHIT1, CHML, CHMP1B, CHMP4B, CHPT1, CHRM1, CHRNA2, CHRNA7, CHSY1, CITED2, CLASP1, CLDN10, CLDN12,
CLDN14, CLDN3, CLDN8, CLEC14A, CLGN, CLIC5, CLIP1, CLK3, CLMN, CLN8, CLPB, CLPP, CLPTM1L, CLSTN1, CLTC, CLU, CMAS, CMTM7, CNBP, CNDP1, CNDP2, CNIH3, CNKSR3, CNN3, CNOT12,
CNPY3, CNTD1, CNTNAP5, COBLL1, COL10A1, COL28A1, COMMD7, COQ7, CORIN, CORO2A, CORO2B, CORO6, COX18, CPA1, CPN2, CPSF7, CPT1A, CPT2, CREB1, CREB3L1, CREBBP, CREG1, CRIM1, CRTC1, CSAD,
CSF1, CSK, CSRNP1, CSRP1, CSRP2, CST3, CST9, CSTF1, CSTF2T, CTNNBIP1, CTXN3, CUBN, CUEDC1, CYB5A, CYB5B, CYB5D2, CYFIP2, CYP3A43, CYP4F22, CYP4F8, CYP4X1, CYP4Z1, CYSLTR1, CYTH1, CYTH3,
DAGLA, DAPK1, DAPL1, DCBLD1, DCLK2, DCST2, DDC, DDIT4, DDO, DEFA3, DEFB129, DEFB132, DEGS1, DENND1B, DERL1, DGKG, DHCR24, DHODH, DHX36, DIDO1, DIO1, DISC1, DISP1, DLD, DLX1,
DMRTA1, DNA2, DNAH5, DNAH6, DNAH8, DNAJC27, DNAL1, DNASE1, DNASE2B, DNM1L, DOCK2, DOCK5, DOK4, DPP4, DPRX, DPT, DPY19L1, DPYSL5, DR1, DRC9, DSC3, DSE, DSG3, DSG4, DTWD2,
DUOX1, DUSP10, DUSP16, DUSP2, DYTN, DZIP1, E2F7, EAPP, EBPL, ECD, EDAR, EDARADD, EEF2K, EFNA1, EFNA5, EGFLAM, EGFR, EHF, EIF3J, EIF4A3, EIF4E, ELF2, ELL, ELOVL7, EMCN,
EMILIN1, ENAH, ENDOD1, ENPP3, ENPP4, ENTPD6, EPAS1, EPB41L4B, EPHA1, EPHA6, EPHA7, EPHX1, EPN2, EPS15L1, ERAP2, ERBB2, ERGIC1, ERICH1, ERN1, ERP44, ERRFI1, ETF1, ETNK2, ETV5, EVL,
EXOC8, EZR, F13B, F5, F9, FABP7, FADS1, FADS2, FAM110B, FAM135A, FAM151B, FAM162A, FAM174B, FAM9C, FARP2, FASN, FBN1, FBRSL1, FBXL14, FBXL4, FBXL5, FBXO31, FBXO32, FBXO33, FBXO38,
FBXO46, FBXW11, FBXW2, FBXW8, FCRLB, FDFT1, FECH, FEM1A, FEM1C, FFAR2, FGFR2, FGFR3, FHIT, FILIP1, FILIP1L, FITM2, FKBP1B, FKBP4, FKBP5, FLT1, FLVCR2, FMO2, FNBP1, FOS, FOXA1,
FOXB1, FOXI1, FOXJ1, FOXN2, FOXN4, FRAS1, FRK, FRRS1, FRY, FSTL5, FTCD, FTH1, FURIN, FXR2, FYRD1, FZD1, G3BP2, G6PC3, GABRB3, GADD45B, GADD45G, GALNT12, GALNT3, GALNT8, GALR1,
GANC, GAPT, GAPVD1, GAS7, GATM, GBF1, GCC1, GCM1, GCNT2, GDAP2, GDF15, GDF9, GDI2, GEMIN5, GGPS1, GHR, GHRHR, GIMAP5, GJA3, GK3, GK5, GKN2, GLB1L2, GLP1R, GLP2R,
GLTP, GLUD1, GLUL, GLYATL1, GLYATL3, GMDS, GMFB, GMNN, GMPS, GNA12, GNAI3, GNB4, GNL3, GNLY, GNRH1, GOLIM4, GOLM1, GOLPH3, GPC6, GPR146, GPR151, GPR155, GPR158, GPR161, GPR21,
GPR45, GPR52, GPRC5A, GPRC5B, GPRIN2, GPT2, GPX3, GREB1, GREB1L, GRHL2, GRHL3, GRK7, GRPR, GSG1, GSPT1, GSR, GSTA1, GSTK1, GSTO2, GTF2E2, GTSF1, GUCA2A, GUCY1A2, GYG1, GYPC,
H6PD, HAAO, HAO2, HCK, HDC, HDDC2, HEATR5A, HECTD1, HEPACAM, HERC3, HES2, HES6, HEYL, HGD, HHEX, HHIPL2, HHLA2, HIF1A, HIF3A, HINT1, HINT3, HIVEP1, HK1, HK2, HMGA1,
HMGCR, HMGCS2, HMGXB3, HMGXB4, HMOX2, HMX3, HNRNPC, HNRNPL, HOMER1, HOOK3, HOPX, HOXA3, HPGDS, HPX, HRH3, HS3ST4, HSD11B1, HSD17B13, HSD17B4, HSD17B6, HSPA4, HTR3B, HTR3C, HUS1, HYLS1,
IER5, IFNA2, IFNGR1, IFRD2, IFT57, IGDCC3, IGF1, IGF2R, IGFBP2, IL18RAP, IL1RAP, IL20, IL20RA, IL21, IL22RA1, IL22RA2, IL6R, IMMP1L, IMPA2, IMPDH1, INTS6, IP6K3, IQGAP2, IQGAP3, IQSEC1,
IREB2, IRF2BP2, IRF6, IRGC, IRGM, IRS1, IRS2, IRS4, IRX3, ISG20, ISX, ITGA5, ITPRIP, ITPRIPL2, IVNS1ABP, JAG1, JAK1, JPH4, KALRN, KCMF1, KCNA3, KCNC4, KCNJ10, KCNJ11, KCNJ16,
KCNJ2, KCNJ3, KCNJ5, KCNN2, KCNN3, KCTD3, KDM4B, KDR, KIAA0232, KIAA0408, KIF13A, KIF5C, KLF13, KLF15, KLF16, KLF5, KLF6, KLF9, KLHDC8A, KLHL25, KLHL29, KLHL36, KLK13, KLK15, KLK2,
KLK3, KRABD3, KRT16, KRT73, KRTAP15-1, KRTAP19-1, KRTAP19-7, KRTAP22-2, KRTAP3-3, KRTAP9-9, KTN1, LACTB2, LAPTM4B, LARP1, LARS2, LBH, LBR, LCLAT1, LCTL, LDB3, LEO1, LGALS3, LGALS8, LGI2, LGI4,
LGR4, LGTN, LIAS, LIMCH1, LIMD1, LIPF, LIPT1, LMBR1, LNPEP, LNX2, LONP2, LPAR3, LPIN2, LPP, LRBA, LRCH2, LRIG1, LRIG2, LRRC14B, LRRC30, LRRC36, LRRC4, LRRC69, LRRC70, LRRIQ4,
LSM11, LXN, LY75, LYPLA2, LYSMD1, LYZ, MAL2, MAMDC2, MAMSTR, MANBAL, MAP1B, MAP2, MAP4K5, MAP6, MAP7D1, MAP7D2, MAP9, MAPK1, MAPK6, MAPKAP1, MARCKSL1, MARK3, MAT2A, MAX, MB,
MBD2, MBNL3, MBOAT2, MBTPS1, MC5R, MCCC2, MCEE, MCF2, MCL1, ME2, MEAF6, MED12L, MED23, MEF2D, MERTK, METRNL, METTL9, MIA3, MIER3, MKI67, MKLN1, MKRN3, MLEC, MLLT3, MLN,
MLXIPL, MMACHC, MMD, MME, MMP15, MMP20, MMP24, MMP7, MOGAT2, MON1B, MORF4L1, MPRIP, MPZL1, MR1, MRFAP1, MRPL33, MRPS18A, MRPS23, MRPS33, MSGN1, MSH6, MSMP, MSRB2, MSX2, MTAP,
MTDH, MTMR2, MTMR9, MTOR, MTUS1, MUC20, MX1, MX2, MXD4, MYBPC1, MYBPH, MYEOV, MYF5, MYH1, MYO1B, MYO6, NAAA, NAGLU, NAPG, NCALD, NCEH1, NCOA1, NCOR2, NDFIP1, NDFIP2,
NDST1, NDUFC2, NDUFS5, NEBL, NEDD4L, NEK5, NEU3, NFAT5, NFE2L1, NFIC, NFKBIA, NGF, NHERF1, NHSL3, NIPSNAP3B, NKX3-1, NKX6-3, NLRC3, NLRP8, NMD3, NMNAT2, NNMT, NOBOX, NOL10, NOM1,
NPAS4, NPC1, NPEPL1, NPNT, NPRL2, NPVF, NR1D2, NR1I2, NR2E1, NR2F6, NRARP, NRIP1, NSMAF, NT5DC1, NT5DC3, NTHL1, NTNG1, NTNG2, NUAK2, NUCB2, NUDT10, NUDT13, NUDT16L1, NUDT9, NUFIP1,
NUMB, NUP133, NUP210, NUP210L, NUP214, NUP93, NVL, NWD1, OC90, OCLN, ODC1, ONECUT2, OPALIN, OPRK1, OR13G1, OR2K2, OR2L13, OR4N5, OR52I2, OR52K1, OR5M11, OR9A2, ORAI2, OSBP, OTOR,
OTUD7B, P2RY1, P4HA2, PACRG, PACRGL, PACSIN2, PADI4, PAG1, PAGE4, PAH, PAK4, PAPSS1, PAPSS2, PARK7, PARM1, PARP8, PARVA, PBLD, PBOV1, PC, PCDHGA5, PCF11, PCID2, PCSK9, PDE10A,
PDE3B, PDE6A, PDE6C, PDE9A, PDHA1, PDHX, PDIA5, PDK4, PDRG1, PEA15, PEMT, PER2, PEX10, PEX2, PFAS, PFKFB1, PGAM2, PGAM4, PGBD3, PGC, PGM2L1, PGM3, PGS1, PHF11, PHF12,
PHF19, PHF8, PIAS1, PIGC, PIGV, PIGY, PIK3AP1, PIK3C2G, PIK3CG, PIM3, PIP5K1B, PITPNA, PITPNC1, PKDCC, PKMYT1, PKP1, PLA1A, PLA2G4E, PLCB4, PLCH1, PLCXD3, PLD6, PLEK, PLEKHB2, PLEKHF1,
PLIN1, PLLP, PLXNC1, PM20D2, PMCH, PMEPA1, PMFBP1, PML, PMP22, PNKD, PNLIPRP3, PNOC, PNPO, POFUT3, POLR3E, POMC, POPDC1, POT1, POU2AF1, POU5F1B, PPARGC1B, PPFIBP1, PPFIBP2, PPIF, PPL,
PPM1H, PPP1CB, PPP1R15B, PPP2CB, PPRC1, PRCC, PRDM1, PRDM10, PRDX6, PRELID2, PREP, PRIMA1, PRKACG, PRKCD, PRKD1, PROCR, PRPF19, PRPF38B, PRPS1, PRR15L, PRRC1, PSCA, PSD4, PSEN1, PSMB7,
PSMD14, PSMD5, PSMD8, PSRC1, PTCH1, PTGER2, PTGER4, PTGIS, PTGR1, PTK2B, PTN, PTP4A2, PTP4A3, PTPN13, PTPN5, PTPRC, PTPRJ, PUM2, PYDC2, PYGB, PYROXD1, QRFP, QRSL1, QSER1, QTGAL,
R3HDM2, RAB11FIP1, RAB11FIP3, RAB20, RAB27A, RAB31, RAB36, RAB4A, RABEP1, RAD21, RAD54L2, RAI1, RALBP1, RALGAPA1, RAMP1, RANBP10, RANBP3L, RANGRF, RAP1A, RAPGEF4, RAPGEF5, RASAL2, RASD1, RASEF, RASSF10,
RASSF3, RAVER2, RBBP5, RBM15, RBM33, RBM45, RBX1, RCBTB1, RCL1, RD3, REG1A, REPIN1, RERE, REV1, RFC1, RFESD, RFT1, RFX6, RFX7, RGMB, RGS12, RGS22, RGS6, RHAG, RHOB,
RHOU, RIC8B, RIN2, RIT2, RMI1, RNASEH2C, RNF103, RNF144B, RNF145, RNF182, RNF2, RNF4, ROBO4, ROCK1, ROR1, ROS1, RPH3AL, RPIA, RPL19, RPL22L1, RPL3, RPLP1, RPP30, RPS13, RPS26,
RPS27A, RPS6, RRBP1, RRM2B, RSBN1L, RSL24D1, RSPO3, RTN1, RTP4, RUNDC1, RUVBL1, S100A11, S100P, S1PR1, SAA4, SAAL1, SACK1C, SACK1F, SAFB, SAFB2, SAMD12, SAR1A, SBNO1, SCARB2, SCG5,
SCGB3A1, SCGN, SCMH1, SCNN1G, SCRN1, SCRT2, SDC1, SDCBP2, SEC22C, SEC24B, SEL1L, SELENBP1, SEMA6D, SERINC5, SERP1, SERPINA1, SERPINA3, SERPINA4, SERPINE3, SETBP1, SETD7, SETMAR, SFRP1, SFT2D2, SFXN5,
SGK1, SGK3, SGMS1, SH2D4A, SH3TC2, SI, SIDT2, SIGLEC15, SIRAL1, SKI, SLAIN2, SLC10A6, SLC13A1, SLC16A10, SLC16A6, SLC19A2, SLC1A2, SLC20A1, SLC22A1, SLC22A15, SLC22A25, SLC22A4, SLC25A20, SLC25A25, SLC25A29,
SLC25A33, SLC25A36, SLC26A2, SLC26A3, SLC26A9, SLC27A3, SLC2A11, SLC2A2, SLC2A5, SLC2A7, SLC30A10, SLC30A3, SLC30A4, SLC35A3, SLC35F1, SLC35F2, SLC35F4, SLC36A1, SLC36A2, SLC36A3, SLC36A4, SLC37A2, SLC38A1, SLC38A10, SLC39A10,
SLC3A2, SLC40A1, SLC41A1, SLC44A4, SLC45A2, SLC45A3, SLC45A4, SLC7A1, SLC9A3, SLC9A7, SLCO1A2, SLCO1C1, SLFN11, SLIT2, SLITRK3, SLK, SMAD4, SMAP1, SMARCAL1, SMARCD2, SMC6, SMOX, SMPD2, SMPD3, SMPDL3A,
SMS, SMURF1, SND1, SNTG2, SNX27, SOAT1, SOCS2, SOCS6, SOD3, SORBS2, SORL1, SOS2, SOX13, SOX4, SP2, SPAG6, SPARCL1, SPAST, SPATA2, SPDEF, SPG21, SPG7, SPIC, SPINT3, SPIRE1,
SPOCK2, SPON1, SPON2, SPRED1, SPTBN2, SRCIN1, SRD5A1, SRF, SRFBP1, SRM, SRP9, SRPK2, SRPX2, SSBP2, SSBP3, SSX2IP, ST3GAL1, ST3GAL2, ST3GAL6, ST6GALNAC1, ST6GALNAC3, ST6GALNAC5, ST7, STAM, STARD4,
STEAP4, STK38L, STMN4, STON2, STRN, STX18, STX19, STXBP4, STXBP5, STXBP5L, SUMO4, SUSD5, SYNJ1, SYT17, SYTL5, TAF1A, TAF8, TANC1, TAOK1, TAOK3, TARBP2, TAT, TAX1BP3, TBC1D12, TBC1D2,
TBC1D22B, TBC1D4, TBCEL, TBK1, TBX4, TCAP, TCF20, TCF4, TCHHL1, TCP1, TECTB, TEDDM1, TERF2, TERT, TES, TFAP2C, TFCP2L1, TFEB, TFPI, TGFBRAP1, TGM4, TGOLN2, THAP4, THBS1, THOC2,
THRAP3, THRB, THSD1, THSD4, THUMPD1, THUMPD2, THUMPD3, TIA1, TIPARP, TK1, TLE1, TLR3, TLR7, TM4SF1, TM4SF18, TM9SF3, TMC3, TMC5, TMC6, TMCC1, TMCC3, TMEFF1, TMEM100, TMEM11, TMEM115,
TMEM117, TMEM131, TMEM150C, TMEM164, TMEM169, TMEM186, TMEM201, TMEM204, TMEM220, TMEM38B, TMEM42, TMEM53, TMEM60, TMEM61, TMEM68, TMIGD1, TMOD1, TMPRSS2, TMSB10, TMT1A, TMX4, TNFAIP2, TNFAIP3, TNFRSF19, TNFRSF1A,
TNFRSF1B, TNFRSF21, TNFSF10, TNFSF11, TNFSF8, TNK2, TNKS2, TNP1, TNRC18, TNRC6B, TOM1L1, TOM1L2, TOP3A, TOPBP1, TOR1AIP1, TOX3, TP53INP1, TPD52, TPH1, TPM1, TPRKB, TPT1, TRAF1, TRAF3IP3, TRAF4,
TRAK1, TRAP1, TRIB1, TRIB3, TRIL, TRIM13, TRIM14, TRIM35, TRIM36, TRIM52, TRIM63, TRIM68, TRIM8, TRIO, TRIT1, TRMT61A, TRO, TRPC3, TRPM1, TRPM7, TRPV6, TSKU, TSPAN14, TSPAN19, TSPAN33,
TSPYL1, TSPYL2, TSPYL4, TSPYL5, TSSC4, TTC12, TTC23, TTK, TTLL12, TTLL6, TUBB2A, TUBD1, TULP4, TUT1, TWF1, TXK, TXNDC11, TXNDC16, TXNDC2, UAP1, UBAC1, UBAP1, UBE2E3, UBE2G1, UBE2G2,
UBE2Q2, UBE3C, UBE4A, UBN2, UCHL5, UCK2, UCP3, ULK1, ULK2, UNC13C, UPP1, USP10, USP24, USP43, USP44, USP47, USP48, USP5, USP54, USP7, UTP14C, UTP6, UTRN, VAV1, VCF1,
VCPIP1, VDAC1, VEPH1, VPS13A, VPS33B, VPS37B, VPS37C, VPS54, VWA2, WDFY3, WDR13, WDR93, WFDC12, WFDC2, WFIKKN1, WIPI1, WNT2B, WNT7B, WSB2, WTIP, WWOX, WWP1, WWP2, XK, XPR1,
XRCC5, YDJC, YTHDC1, YTHDF1, YWHAQ, ZBED2, ZBTB1, ZBTB16, ZBTB24, ZBTB5, ZBTB7C, ZBTB8B, ZC3H12A, ZC3H18, ZC3HAV1, ZCCHC12, ZCCHC2, ZCCHC24, ZCCHC8, ZDHHC1, ZDHHC21, ZDHHC6, ZDHHC9, ZFP36L1, ZFP62,
ZFYVE16, ZFYVE9, ZNF140, ZNF143, ZNF18, ZNF341, ZNF394, ZNF410, ZNF474, ZNF579, ZNF587, ZNF589, ZNF689, ZNF697, ZNF710, ZNF787, ZP1, ZSCAN23, ZWINT

Gene set: AR 21915096 ChIP-Seq LNCaP-1F5 Human
Study: PMID:21915096
